Gene list: positive regulation of phagocytosis
Species: Homo sapiens
Database: Harmonizome dataset GO Biological Process Annotations 2023
Description: Any process that activates or increases the frequency, rate or extent of phagocytosis. (Gene Ontology, GO_0050766)
Link: http://amigo.geneontology.org/amigo/term/GO_0050766
Set type: biological process
Association: gene-biological process associations from curated gene annotations
Measurement: association by literature curation

Genes (61):
- CD47 (CD47 molecule)
- APOA2 (apolipoprotein A2)
- SIRPG (signal regulatory protein gamma)
- FCN1 (ficolin 1)
- CALR (calreticulin)
- RAB31 (RAB31, member RAS oncogene family)
- MBL2 (mannose binding lectin 2)
- IL1B (interleukin 1 beta)
- SFTPD (surfactant protein D)
- AHSG (alpha 2-HS glycoprotein)
- TREM2 (triggering receptor expressed on myeloid cells 2)
- AZU1 (azurocidin 1)
- LMAN2 (lectin, mannose binding 2)
- DOCK2 (dedicator of cytokinesis 2)
- C4A (complement C4A (Chido/Rodgers blood group))
- PLCG2 (phospholipase C gamma 2)
- IL15RA (interleukin 15 receptor subunit alpha)
- IL2RG (interleukin 2 receptor subunit gamma)
- APLP2 (amyloid beta precursor like protein 2)
- PTPRC (protein tyrosine phosphatase receptor type C)
- C4B (complement C4B (Chido/Rodgers blood group))
- CFP (complement factor properdin)
- F2RL1 (F2R like trypsin receptor 1)
- TULP1 (TUB like protein 1)
- ANO6 (anoctamin 6)
- ABCA7 (ATP binding cassette subfamily A member 7)
- SPACA3 (sperm acrosome associated 3)
- APOA1 (apolipoprotein A1)
- NCKAP1L (NCK associated protein 1 like)
- UXT (ubiquitously expressed prefoldin like chaperone)
- LYAR (Ly1 antibody reactive)
- CD300LF (CD300 molecule like family member f)
- IFNG (interferon gamma)
- IL15 (interleukin 15)
- IL2RB (interleukin 2 receptor subunit beta)
- FCER1G (Fc epsilon receptor Ig)
- COLEC11 (collectin subfamily member 11)
- FCN3 (ficolin 3)
- FCN2 (ficolin 2)
- FCGR2B (Fc gamma receptor IIb)
- COLEC10 (collectin subfamily member 10)
- SIRPA (signal regulatory protein alpha)
- CAMK1D (calcium/calmodulin dependent protein kinase ID)
- PYCARD (PYD and CARD domain containing)
- CLEC7A (C-type lectin domain containing 7A)
- PTPRJ (protein tyrosine phosphatase receptor type J)
- MYO18A (myosin XVIIIA)
- PLA2G5 (phospholipase A2 group V)
- CYBA (cytochrome b-245 alpha chain)
- FPR2 (formyl peptide receptor 2)
- CCL2 (C-C motif chemokine ligand 2)
- C3 (complement C3)
- TNF (tumor necrosis factor)
- MERTK (MER proto-oncogene, tyrosine kinase)
- RAB27A (RAB27A, member RAS oncogene family)
- GAS6 (growth arrest specific 6)
- C2 (complement C2)
- SIRPB1 (signal regulatory protein beta 1)
- TUB (TUB bipartite transcription factor)
- SLC11A1 (solute carrier family 11 member 1)
- GATA2 (GATA binding protein 2)
